Organism: Homo sapiens
Source: miEAA, NPInter precursor

microRNAs (2):
hsa-mir-150, hsa-mir-32

microRNA set: XYLT2
